microRNA set: xenobiotic transmembrane transporter activity (GO:0042910)
Species: Homo sapiens
Database: miEAA, GO Annotations indirect mature

microRNAs (360):
hsa-let-7a-3p, hsa-let-7b-3p, hsa-let-7b-5p, hsa-let-7f-1-3p, hsa-miR-1-3p, hsa-miR-105-5p, hsa-miR-10a-5p, hsa-miR-10b-5p, hsa-miR-1199-3p, hsa-miR-122-5p, hsa-miR-1224-3p, hsa-miR-1226-5p, hsa-miR-1229-3p, hsa-miR-1237-3p, hsa-miR-124-3p, hsa-miR-1248, hsa-miR-125a-5p, hsa-miR-125b-5p, hsa-miR-1260a, hsa-miR-1260b, hsa-miR-1273h-3p, hsa-miR-1273h-5p, hsa-miR-1275, hsa-miR-1277-5p, hsa-miR-129-5p,
hsa-miR-1291, hsa-miR-1297, hsa-miR-1304-5p, hsa-miR-1307-3p, hsa-miR-130a-3p, hsa-miR-130b-3p, hsa-miR-1321, hsa-miR-1323, hsa-miR-134-5p, hsa-miR-1343-5p, hsa-miR-142-3p, hsa-miR-145-5p, hsa-miR-147a, hsa-miR-148b-3p, hsa-miR-149-3p, hsa-miR-155-5p, hsa-miR-16-2-3p, hsa-miR-16-5p, hsa-miR-181a-2-3p, hsa-miR-181a-5p, hsa-miR-181d-3p, hsa-miR-1825, hsa-miR-1827, hsa-miR-183-5p, hsa-miR-185-3p,
hsa-miR-185-5p, hsa-miR-186-3p, hsa-miR-186-5p, hsa-miR-188-3p, hsa-miR-188-5p, hsa-miR-1908-5p, hsa-miR-1914-3p, hsa-miR-1914-5p, hsa-miR-192-5p, hsa-miR-195-3p, hsa-miR-197-3p, hsa-miR-1976, hsa-miR-199a-5p, hsa-miR-199b-5p, hsa-miR-19a-5p, hsa-miR-19b-1-5p, hsa-miR-19b-2-5p, hsa-miR-2052, hsa-miR-21-5p, hsa-miR-2113, hsa-miR-212-3p, hsa-miR-212-5p, hsa-miR-215-3p, hsa-miR-222-3p, hsa-miR-223-3p,
hsa-miR-224-5p, hsa-miR-23b-3p, hsa-miR-24-3p, hsa-miR-2467-3p, hsa-miR-26a-5p, hsa-miR-26b-5p, hsa-miR-298, hsa-miR-300, hsa-miR-301a-3p, hsa-miR-301b-3p, hsa-miR-30b-3p, hsa-miR-30c-1-3p, hsa-miR-30c-2-3p, hsa-miR-3122, hsa-miR-3123, hsa-miR-3144-5p, hsa-miR-3150a-3p, hsa-miR-3150b-3p, hsa-miR-3156-3p, hsa-miR-3158-5p, hsa-miR-3166, hsa-miR-3167, hsa-miR-3175, hsa-miR-3177-5p, hsa-miR-3180-5p,
hsa-miR-3184-5p, hsa-miR-3189-3p, hsa-miR-320a-3p, hsa-miR-324-5p, hsa-miR-326, hsa-miR-328-3p, hsa-miR-330-5p, hsa-miR-335-5p, hsa-miR-339-5p, hsa-miR-340-5p, hsa-miR-345-5p, hsa-miR-34b-3p, hsa-miR-361-3p, hsa-miR-3613-3p, hsa-miR-3614-3p, hsa-miR-3616-3p, hsa-miR-3622a-3p, hsa-miR-3622b-3p, hsa-miR-3650, hsa-miR-365a-3p, hsa-miR-365b-3p, hsa-miR-3666, hsa-miR-3688-5p, hsa-miR-3689a-3p, hsa-miR-3689b-3p,
hsa-miR-3689c, hsa-miR-369-3p, hsa-miR-374a-5p, hsa-miR-374b-5p, hsa-miR-381-3p, hsa-miR-383-3p, hsa-miR-3913-5p, hsa-miR-3924, hsa-miR-3925-5p, hsa-miR-3929, hsa-miR-3941, hsa-miR-3960, hsa-miR-3973, hsa-miR-423-5p, hsa-miR-4254, hsa-miR-4275, hsa-miR-4279, hsa-miR-4295, hsa-miR-4300, hsa-miR-4301, hsa-miR-4306, hsa-miR-4308, hsa-miR-4323, hsa-miR-4418, hsa-miR-4422,
hsa-miR-4428, hsa-miR-4445-3p, hsa-miR-4455, hsa-miR-4465, hsa-miR-4467, hsa-miR-4478, hsa-miR-4481, hsa-miR-4496, hsa-miR-450a-1-3p, hsa-miR-451a, hsa-miR-4525, hsa-miR-4539, hsa-miR-454-3p, hsa-miR-4635, hsa-miR-4640-5p, hsa-miR-4644, hsa-miR-4649-3p, hsa-miR-4655-5p, hsa-miR-466, hsa-miR-4662a-3p, hsa-miR-4665-5p, hsa-miR-4666a-3p, hsa-miR-4667-5p, hsa-miR-4668-5p, hsa-miR-4672,
hsa-miR-4675, hsa-miR-4680-5p, hsa-miR-4682, hsa-miR-4687-5p, hsa-miR-4693-3p, hsa-miR-4700-5p, hsa-miR-4706, hsa-miR-4722-3p, hsa-miR-4722-5p, hsa-miR-4723-5p, hsa-miR-4724-5p, hsa-miR-4726-5p, hsa-miR-4728-5p, hsa-miR-4730, hsa-miR-4731-5p, hsa-miR-4739, hsa-miR-4741, hsa-miR-4745-5p, hsa-miR-4749-5p, hsa-miR-4756-5p, hsa-miR-4758-3p, hsa-miR-4768-3p, hsa-miR-4771, hsa-miR-4784, hsa-miR-484,
hsa-miR-487a-3p, hsa-miR-490-3p, hsa-miR-491-3p, hsa-miR-491-5p, hsa-miR-495-3p, hsa-miR-497-3p, hsa-miR-499b-5p, hsa-miR-5008-5p, hsa-miR-500b-3p, hsa-miR-5010-3p, hsa-miR-5010-5p, hsa-miR-508-5p, hsa-miR-5088-3p, hsa-miR-509-3-5p, hsa-miR-509-5p, hsa-miR-514a-5p, hsa-miR-518d-5p, hsa-miR-518e-5p, hsa-miR-518f-5p, hsa-miR-5191, hsa-miR-5192, hsa-miR-5194, hsa-miR-5195-3p, hsa-miR-519a-5p, hsa-miR-519b-5p,
hsa-miR-519c-3p, hsa-miR-519c-5p, hsa-miR-520c-5p, hsa-miR-520d-5p, hsa-miR-520g-5p, hsa-miR-520h, hsa-miR-522-5p, hsa-miR-523-5p, hsa-miR-524-5p, hsa-miR-526a-5p, hsa-miR-526b-5p, hsa-miR-548a-5p, hsa-miR-548ab, hsa-miR-548ad-5p, hsa-miR-548ae-5p, hsa-miR-548ak, hsa-miR-548al, hsa-miR-548am-5p, hsa-miR-548an, hsa-miR-548ap-5p, hsa-miR-548aq-5p, hsa-miR-548ar-5p, hsa-miR-548as-5p, hsa-miR-548au-5p, hsa-miR-548ay-5p,
hsa-miR-548b-5p, hsa-miR-548bb-5p, hsa-miR-548c-5p, hsa-miR-548d-5p, hsa-miR-548e-5p, hsa-miR-548h-5p, hsa-miR-548i, hsa-miR-548j-5p, hsa-miR-548o-3p, hsa-miR-548o-5p, hsa-miR-548w, hsa-miR-548y, hsa-miR-5571-3p, hsa-miR-5582-3p, hsa-miR-5582-5p, hsa-miR-5589-5p, hsa-miR-559, hsa-miR-5591-5p, hsa-miR-5692a, hsa-miR-5692b, hsa-miR-5692c, hsa-miR-5698, hsa-miR-570-3p, hsa-miR-574-5p, hsa-miR-607,
hsa-miR-6083, hsa-miR-610, hsa-miR-615-3p, hsa-miR-619-5p, hsa-miR-625-5p, hsa-miR-634, hsa-miR-637, hsa-miR-6506-5p, hsa-miR-6508-3p, hsa-miR-6510-5p, hsa-miR-6513-3p, hsa-miR-6513-5p, hsa-miR-652-3p, hsa-miR-663a, hsa-miR-665, hsa-miR-6726-5p, hsa-miR-6727-3p, hsa-miR-6729-3p, hsa-miR-6731-5p, hsa-miR-6734-5p, hsa-miR-6738-5p, hsa-miR-6747-3p, hsa-miR-6758-5p, hsa-miR-6763-5p, hsa-miR-6768-5p,
hsa-miR-6770-3p, hsa-miR-6773-3p, hsa-miR-6777-5p, hsa-miR-6779-5p, hsa-miR-6780a-5p, hsa-miR-6784-5p, hsa-miR-6785-5p, hsa-miR-6787-5p, hsa-miR-6788-5p, hsa-miR-6793-3p, hsa-miR-6799-5p, hsa-miR-6805-5p, hsa-miR-6808-5p, hsa-miR-6818-5p, hsa-miR-6820-5p, hsa-miR-6825-5p, hsa-miR-6834-5p, hsa-miR-6846-5p, hsa-miR-6848-5p, hsa-miR-6851-3p, hsa-miR-6856-3p, hsa-miR-6856-5p, hsa-miR-6866-3p, hsa-miR-6867-5p, hsa-miR-6869-5p,
hsa-miR-6870-5p, hsa-miR-6883-5p, hsa-miR-6885-3p, hsa-miR-6889-5p, hsa-miR-6893-5p, hsa-miR-7-1-3p, hsa-miR-7-2-3p, hsa-miR-7-5p, hsa-miR-7106-5p, hsa-miR-7111-5p, hsa-miR-7155-5p, hsa-miR-7158-3p, hsa-miR-7160-3p, hsa-miR-7160-5p, hsa-miR-766-3p, hsa-miR-7853-5p, hsa-miR-8062, hsa-miR-8064, hsa-miR-8072, hsa-miR-8085, hsa-miR-8089, hsa-miR-873-3p, hsa-miR-873-5p, hsa-miR-876-5p, hsa-miR-887-5p,
hsa-miR-889-3p, hsa-miR-9-3p, hsa-miR-9-5p, hsa-miR-920, hsa-miR-93-5p, hsa-miR-935, hsa-miR-939-5p, hsa-miR-940, hsa-miR-98-3p, hsa-miR-98-5p
